# adaxial cell

Organism: Danio rerio
Source: FishEnrichr library Anatomy GeneRIF Predicted zscore
Set type: genes predicted for the term from their co-expression with genes already linked to it

Genes (47):
adgra2, adgrg6, amotl2a, angptl2b, aplnra, boc, cdh2, cdon, cemip2, col12a1a, crabp2a, crabp2b, dld, dusp6, erbb2, fgf3, fgfr1a, foxc1b, frem1b, fzd2, gli2a, gpc4, hey1, hmcn2, itga5,
klf6a, lama5, lamb1a, ltbp3, mdka, mmp15a, myh10, net1, pdgfra, prdm5, prrx1b, ptgs2a, selenon, serpine1, smo, sulf1, tbx2b, trpv4, vcanb, wls, wnt5b, yap1
